Organism: Homo sapiens
Source: MSigDB C2, Enrichment Map gene sets

Genes (7):
- GTF2A1 (general transcription factor IIA subunit 1)
- KAT2B (lysine acetyltransferase 2B)
- NCOA1 (nuclear receptor coactivator 1)
- NCOR2 (nuclear receptor corepressor 2)
- RARA (retinoic acid receptor alpha)
- RXRA (retinoid X receptor alpha)
- TBP (TATA-box binding protein)

Pathway: BIOCARTA_RARRXR_PATHWAY
